GO term: cAMP/PKA signal transduction
Species: Gallus gallus
Database: Gene Ontology annotations
Description: An intracellular signaling cassette that starts with production of cyclic AMP (cAMP) by adenylate cyclase (either transmembrane or soluble), which activates protein kinase A, and ends with activation of downstream effectors such as the transcription factor CREB that further transmit the signal within the cell.
Identifier: GO:0141156
Synonyms: cAMP/PKA signaling cassette
Parent terms: is a intracellular signaling cassette
Aspect: biological process
Evidence codes: IBA biological aspect of ancestor; IEA electronic annotation

Genes annotated directly (2):
- ATF1 (activating transcription factor 1): involved in, IBA
- CREM (cAMP responsive element modulator): involved in, IBA

Genes annotated directly: involved in, IEA (4):
- AKAP12 (A-kinase anchoring protein 12)
- CREBBP (CREB binding protein)
- EZR (ezrin)
- SFN (stratifin)
